ERLIN2 (Homo sapiens): relations recorded in curated interaction databases

ERLIN2 interacts with ACE2 (BioGRID) [PMID 36057605]; ACP3 (BioGRID) [PMID 28675297]; ADIPOR2 (BioGRID) [PMID 35993436]; ADRA1D (IntAct/BioGRID) [PMID 18468998]; ADRB2 (BioGRID) [PMID 23798571]; AGR2 (BioGRID) [PMID 30575818]; AHCY (IntAct/BioGRID) [PMID 28877994, 35271311]; AIFM1 (IntAct) [PMID 21343306]; AMFR (IntAct/BioGRID) [PMID 17502376, 21343306, 22119785, 24217618]; AMIGO1 (IntAct/BioGRID) [PMID 26186194, 28514442]; ANLN (BioGRID) [PMID 31586073]; ANPEP (BioGRID) [PMID 34709727]; APH1A (BioGRID) [PMID 22771797]; ARL10 (BioGRID) [PMID 35844135]; ARSK (BioGRID) [PMID 26186194]; ATP2A2 (IntAct/BioGRID) [PMID 21343306]; BAG6 (BioGRID) [PMID 35271311]; BET1 (IntAct/BioGRID) [PMID 29568061]; BIRC3 (BioGRID) [PMID 30948266]; BMI1 (IntAct) [PMID 34316702]; BSG (BioGRID) [PMID 34709727]; C14orf119 (HPRD) [PMID 16169070]; CACNA2D1 (IntAct/BioGRID) [PMID 26186194, 28514442]; CANX (IntAct/BioGRID) [PMID 21343306, 29568061, 35271311]; CAPNS1 (HPRD) [PMID 16169070].
ERLIN2 interacts with CASP8 (BioGRID) [PMID 21343306]; CCDC47 (IntAct/BioGRID) [PMID 21343306, 35271311]; CCNB1 (BioGRID) [PMID 27462423]; CCNF (BioGRID) [PMID 36114006]; CCT2 (BioGRID) [PMID 23190606]; CD109 (IntAct/BioGRID) [PMID 26186194, 28514442]; CD177 (IntAct) [PMID 21193407]; CD3D (BioGRID) [PMID 17502376]; CDK1 (BioGRID) [PMID 27462423]; CEP128 (IntAct/BioGRID) [PMID 26638075]; CFTR (IntAct/BioGRID) [PMID 17110338, 26618866, 31324722, 36012204]; CHST10 (BioGRID) [PMID 33961781]; CLEC4D (BioGRID) [PMID 34709727]; CLEC4E (BioGRID) [PMID 34709727]; CLN3 (BioGRID) [PMID 23464991]; CLN6 (IntAct) [PMID 30177828]; CNTRL (IntAct/BioGRID) [PMID 26638075]; COX15 (IntAct/BioGRID) [PMID 29128334]; CSE1L (IntAct/BioGRID) [PMID 21343306]; CTSB (BioGRID) [PMID 34709727]; CTSL (BioGRID) [PMID 34709727]; CTSS (BioGRID) [PMID 34709727]; CTTN (IntAct) [PMID 28877994]; CYLD (BioGRID) [PMID 27591049]; DCTN1 (IntAct/BioGRID) [PMID 26638075].
ERLIN2 interacts with DDRGK1 (BioGRID) [PMID 32807901]; DERL1 (BioGRID) [PMID 17502376]; DOT1L (BioGRID) [PMID 35850772]; DPP4 (BioGRID) [PMID 34709727]; DUSP3 (IntAct/BioGRID) [PMID 22119785, 33961781]; DUSP7 (BioGRID) [PMID 28675297]; ECH1 (IntAct) [PMID 29426014]; ECT2 (BioGRID) [PMID 31586073]; EDEM1 (BioGRID) [PMID 32423001]; EDEM3 (BioGRID) [PMID 28366632]; EEF2 (BioGRID) [PMID 22939629]; ELAVL1 (BioGRID) [PMID 19322201]; EMC1 (BioGRID) [PMID 27342126]; EPHA10 (IntAct/BioGRID) [PMID 35384245]; ERBB2 (IntAct/BioGRID) [PMID 35384245]; ERLIN1 (IntAct/BioGRID) [PMID 19240031, 21343306, 22119785, 22690709, 22939629, 24217618 and 2 more]; ESR2 (BioGRID) [PMID 29509190]; EWSR1 (BioGRID) [PMID 24999758]; FADD (HPRD) [PMID 16169070]; FAF1 (BioGRID) [PMID 28443643]; FAF2 (IntAct/BioGRID) [PMID 22119785, 34406391]; FAM20C (BioGRID) [PMID 32149426]; FANCD2 (BioGRID) [PMID 31180492]; FAP (BioGRID) [PMID 26209915]; FASTKD5 (BioGRID) [PMID 32877691].
ERLIN2 interacts with FBXO32 (BioGRID) [PMID 33462405]; FBXO6 (BioGRID) [PMID 22268729, 32409323]; FGFR4 (IntAct/BioGRID) [PMID 35384245]; FKBP14 (IntAct/BioGRID) [PMID 26186194, 28514442, 33961781]; FLOT1 (BioGRID) [PMID 22939629]; FLOT2 (BioGRID) [PMID 22939629]; FN1 (IntAct/BioGRID) [PMID 19738201]; FNDC3A (BioGRID) [PMID 32963011]; FURIN (BioGRID) [PMID 34709727]; GABRA1 (BioGRID) [PMID 36030824]; GALNS (IntAct/BioGRID) [PMID 28514442]; GAPDH (BioGRID) [PMID 35271311]; GATD3 (BioGRID) [PMID 32877691]; GET4 (BioGRID) [PMID 35271311]; GOLT1B (IntAct/BioGRID) [PMID 26496610]; GORASP2 (BioGRID) [PMID 35271311]; GSTM5 (IntAct/BioGRID) [PMID 26186194, 28514442, 33961781]; HAX1 (IntAct/BioGRID) [PMID 21343306]; HDAC11 (IntAct/BioGRID) [PMID 23752268]; HERC2 (BioGRID) [PMID 29511261]; HMGCR (IntAct/BioGRID) [PMID 17502376, 21343306]; HNRNPM (IntAct/BioGRID) [PMID 22119785]; HNRNPUL2 (BioGRID) [PMID 22939629]; HSP90B1 (IntAct/BioGRID) [PMID 21343306]; HSPA4 (BioGRID) [PMID 21343306].
ERLIN2 interacts with HSPA5 (IntAct/BioGRID) [PMID 21343306, 26186194, 28514442, 33961781]; HSPA8 (BioGRID) [PMID 27684187]; HSPB1 (BioGRID) [PMID 30669930]; ICOS (IntAct) [PMID 27135603]; IFITM1 (BioGRID) [PMID 34709727]; IFITM3 (BioGRID) [PMID 34709727]; INSIG1 (IntAct/BioGRID) [PMID 21343306, 22690709, 24217618, 32322062]; ITPR1 (BioGRID) [PMID 17502376, 19240031, 25882839, 35568199]; JUN (IntAct) [PMID 25609649]; KBTBD4 (BioGRID) [PMID 33417871]; KIF14 (BioGRID) [PMID 31586073]; KRT7 (BioGRID) [PMID 22939629]; LIN28A (IntAct) [PMID 34816099]; LMBR1L (BioGRID) [PMID 31073040]; LOXL2 (BioGRID) [PMID 31409639]; LRRC59 (BioGRID) [PMID 34079125]; LRRK2 (IntAct) [PMID 31046837]; MAD2L2 (BioGRID) [PMID 30154076]; MAP1LC3B (BioGRID) [PMID 33545068]; MCU (BioGRID) [PMID 22939629]; MLF2 (IntAct) [PMID 21343306]; MMGT1 (BioGRID) [PMID 27342126]; MMS19 (BioGRID) [PMID 22678362]; MOSPD2 (IntAct) [PMID 29858488]; MRPL58 (IntAct/BioGRID) [PMID 20186120].
ERLIN2 interacts with MRPS12 (BioGRID) [PMID 32877691]; NAPA (IntAct) [PMID 28877994]; NAPG (IntAct) [PMID 28877994]; NCSTN (IntAct/BioGRID) [PMID 22771797, 26496610]; NEK4 (IntAct/BioGRID) [PMID 25798074]; NF2 (BioGRID) [PMID 26549023]; NPC1 (BioGRID) [PMID 33144569]; NRP1 (BioGRID) [PMID 34709727]; NTRK1 (BioGRID) [PMID 25921289]; NUPR1 (BioGRID) [PMID 32780723]; OSBPL8 (BioGRID) [PMID 35271311]; P2RY6 (IntAct/BioGRID) [PMID 30833792]; PDCD6 (BioGRID) [PMID 22939629]; PDIA4 (BioGRID) [PMID 34079125]; PGRMC1 (BioGRID) [PMID 35271311]; PHB1 (BioGRID) [PMID 27025967]; PHGDH (IntAct) [PMID 28877994]; PIK3CA (IntAct) [PMID 34591642]; PLEKHA4 (BioGRID) [PMID 31091453]; PLEKHA7 (IntAct) [PMID 28877994]; PMAIP1 (BioGRID) [PMID 32913203]; PPP6R3 (BioGRID) [PMID 24255178]; PRKN (BioGRID) [PMID 32929329, 35256949, 35509820]; PRRC2B (IntAct/BioGRID) [PMID 30021884]; PSEN1 (IntAct/BioGRID) [PMID 22771797, 25959826].
ERLIN2 interacts with PSENEN (BioGRID) [PMID 22771797]; PSMD2 (BioGRID) [PMID 17502376]; PTPN1 (BioGRID) [PMID 32877691]; RAB2A (BioGRID) [PMID 22939629]; RAB7A (IntAct/BioGRID) [PMID 26496610]; RAB8A (IntAct) [PMID 26824392]; RB1CC1 (BioGRID) [PMID 34226595]; RHOA (IntAct/BioGRID) [PMID 31980649]; RHOT1 (IntAct/BioGRID) [PMID 21343306]; RIC3 (IntAct/BioGRID) [PMID 26186194, 28514442, 33961781]; RIPK2 (IntAct/BioGRID) [PMID 32707033, 34152391]; RNF139 (IntAct/BioGRID) [PMID 21343306]; RNF170 (IntAct/BioGRID) [PMID 25882839, 28514442, 32614325, 33961781]; RNF185 (BioGRID) [PMID 17558393, 24019521, 32614325, 32738194, 33961781]; RNF5 (BioGRID) [PMID 24019521]; RPGRIP1L (IntAct/BioGRID) [PMID 26638075]; RPN1 (IntAct) [PMID 28877994]; RPRD1B (IntAct) [PMID 28877994]; RPSA (IntAct) [PMID 28877994]; RRBP1 (IntAct) [PMID 28877994]; RSPRY1 (IntAct) [PMID 28877994]; RTN4 (BioGRID) [PMID 35271311]; SAFB (IntAct) [PMID 28877994]; SCAP (BioGRID) [PMID 22690709, 24217618]; SCLT1 (IntAct/BioGRID) [PMID 26638075].
ERLIN2 interacts with SDC4 (IntAct) [PMID 28877994]; SEC13 (IntAct) [PMID 28877994]; SEC23A (IntAct) [PMID 28877994]; SEC23B (IntAct) [PMID 28877994]; SEC24C (IntAct) [PMID 28877994]; SEC61B (IntAct/BioGRID) [PMID 21343306, 34079125]; SEH1L (IntAct) [PMID 28877994]; SEMA7A (IntAct) [PMID 28877994]; SEPHS1 (IntAct) [PMID 28877994]; SEPTIN2 (IntAct) [PMID 28877994]; SEPTIN7 (IntAct) [PMID 28877994]; SERPINH1 (IntAct) [PMID 28877994]; SET (IntAct) [PMID 28877994]; SETD1A (IntAct) [PMID 28877994]; SF1 (IntAct) [PMID 28877994]; SFPQ (IntAct) [PMID 28877994]; SGF29 (IntAct) [PMID 28877994]; SGTA (IntAct) [PMID 28877994]; SH3GL1 (IntAct) [PMID 28877994]; SH3KBP1 (IntAct) [PMID 28877994]; SHKBP1 (IntAct) [PMID 28877994]; SINHCAF (BioGRID) [PMID 22865885]; SIPA1L3 (IntAct) [PMID 28877994]; SLBP (IntAct) [PMID 28877994]; SLC15A3 (IntAct/BioGRID) [PMID 30833792].
ERLIN2 interacts with SLC16A11 (IntAct) [PMID 28666119]; SLC25A1 (BioGRID) [PMID 27684187]; SLC25A46 (BioGRID) [PMID 32877691]; SLC38A1 (IntAct) [PMID 25561175]; SMN1 (IntAct) [PMID 28877994]; SMN2 (IntAct) [PMID 28877994]; SMTN (IntAct) [PMID 28877994]; SNAI1 (BioGRID) [PMID 29331416]; SNRNP70 (IntAct) [PMID 28877994]; SNW1 (IntAct) [PMID 28877994]; SNX9 (IntAct) [PMID 28877994]; SOAT1 (IntAct/BioGRID) [PMID 29128334]; SORBS1 (IntAct) [PMID 28877994]; SORBS2 (IntAct) [PMID 28877994]; SP1 (IntAct/BioGRID) [PMID 35140242]; SPINT1 (IntAct) [PMID 28877994]; SPTAN1 (IntAct) [PMID 28877994]; SPTBN1 (IntAct) [PMID 28877994]; SQSTM1 (IntAct) [PMID 28877994]; SRC (IntAct) [PMID 28877994]; SREBF1 (BioGRID) [PMID 24217618]; SREBF2 (BioGRID) [PMID 24217618]; SRPRB (IntAct/BioGRID) [PMID 21343306]; SRRM2 (IntAct) [PMID 28877994]; SRRT (IntAct) [PMID 28877994].
ERLIN2 interacts with SSR1 (IntAct) [PMID 28877994]; STAU1 (BioGRID) [PMID 36232890]; STK3 (IntAct/BioGRID) [PMID 24255178]; STOM (IntAct/BioGRID) [PMID 27173435]; STOML2 (IntAct) [PMID 28877994]; STON2 (IntAct) [PMID 28877994]; STYK1 (IntAct/BioGRID) [PMID 35384245]; SYNE3 (BioGRID) [PMID 34079125]; SYVN1 (IntAct/BioGRID) [PMID 17502376, 21343306, 22119785]; TAP2 (BioGRID) [PMID 35961308]; TAX1BP1 (BioGRID) [PMID 33545068]; TCF3 (BioGRID) [PMID 22354994]; TCP1 (IntAct/BioGRID) [PMID 21343306]; TCTN1 (IntAct/BioGRID) [PMID 26638075]; TFDP1 (IntAct/BioGRID) [PMID 27705803]; TFRC (BioGRID) [PMID 34709727]; TGOLN2 (BioGRID) [PMID 35696571]; TIMM50 (IntAct/BioGRID) [PMID 21343306]; TIPARP (BioGRID) [PMID 35439318]; TMEM106B (BioGRID) [PMID 33545068]; TMEM259 (IntAct/BioGRID) [PMID 22119785, 32738194]; TMEM41B (BioGRID) [PMID 30352685]; TMEM63B (IntAct/BioGRID) [PMID 26496610]; TMEM67 (IntAct/BioGRID) [PMID 26638075]; TMPO (BioGRID) [PMID 28902428].
ERLIN2 interacts with TMPRSS11B (BioGRID) [PMID 34709727]; TMPRSS2 (BioGRID) [PMID 34709727]; TMPRSS4 (BioGRID) [PMID 34709727]; TMUB1 (IntAct/BioGRID) [PMID 21343306, 33961781, 35961308]; TMUB2 (IntAct/BioGRID) [PMID 28514442, 33961781]; TOP3B (BioGRID) [PMID 34709727]; TPTE (BioGRID) [PMID 28675297]; TRIM14 (BioGRID) [PMID 29053956]; TRIM28 (IntAct/BioGRID) [PMID 21343306]; TRIM67 (BioGRID) [PMID 36215168]; TUBA1A (BioGRID) [PMID 26186194]; TUBA1B (BioGRID) [PMID 27462423]; TUBA8 (IntAct/BioGRID) [PMID 22119785]; TUBB (BioGRID) [PMID 22119785]; TYRO3 (IntAct/BioGRID) [PMID 35384245]; UBAC2 (IntAct/BioGRID) [PMID 22119785]; UBC (IntAct/BioGRID) [PMID 16196087, 21343306, 33141564]; UBL4A (BioGRID) [PMID 23246001]; UBR5 (BioGRID) [PMID 31365120]; UFD1 (BioGRID) [PMID 17502376]; UFL1 (BioGRID) [PMID 32807901]; UNC93B1 (IntAct/BioGRID) [PMID 30833792]; VAMP5 (IntAct/BioGRID) [PMID 30833792]; VAPA (IntAct/BioGRID) [PMID 26496610, 35271311]; VDAC1 (IntAct/BioGRID) [PMID 29128334].
ERLIN2 interacts with VWA8 (BioGRID) [PMID 32877691]; WLS (BioGRID) [PMID 34406391]; WWOX (BioGRID) [PMID 30619736]; ZBTB2 (BioGRID) [PMID 33301849].
ERLIN2 is in a complex with AMFR (CORUM) [PMID 21343306]; AUP1 (CORUM) [PMID 28411238]; BSG (CORUM) [PMID 28411238]; DERL2 (CORUM) [PMID 28411238]; ERLEC1 (CORUM) [PMID 28411238]; ERLIN1 (IntAct/CORUM) [PMID 14681455, 19240031, 21610068, 34572057]; FAF2 (CORUM) [PMID 28411238]; FAM8A1 (CORUM) [PMID 28411238]; HSP90B1 (CORUM) [PMID 28411238]; HSPA5 (CORUM) [PMID 28411238]; OS9 (CORUM) [PMID 28411238]; RNF170 (CORUM) [PMID 21610068]; SEL1L (CORUM) [PMID 28411238]; SYVN1 (CORUM) [PMID 28411238]; TMUB1 (CORUM) [PMID 21343306]; UBE2J1 (CORUM) [PMID 28411238].